Organism: Homo sapiens
Source: Harmonizome
Disease-gene interactions from manually curated literature

TNF, IFNG, CXCL8 (Chlamydia Infections)
PAK3 (Mental Retardation, X-Linked 30)
SLC17A8 (Deafness, Autosomal Dominant 25)
HADH (Hyperinsulinemic Hypoglycemia, Familial, 4)
ALOX5, CYSLTR1 (Asthma, Exercise-Induced)
AHSG (Alopecia-Mental Retardation Syndrome 1)
GAD1 (Cerebral Palsy, Spastic Quadriplegic, 1)
AXIN2 (Oligodontia-Colorectal Cancer Syndrome)
CACNA1S (THYROTOXIC PERIODIC PARALYSIS, SUSCEPTIBILITY TO, 1)
FTSJ1 (Mental Retardation, X-Linked 9)
SLC33A1 (Spastic Paraplegia 42, Autosomal Dominant)
AIS4 (AUTOIMMUNE DISEASE, SUSCEPTIBILITY TO, 4)
PLP1 (Spastic paraplegia 2, X-linked)
MYD88 (MYD88 Deficiency; Pyogenic bacterial infection due to MyD88 deficiency is a primary immunodeficiency characterized by increased susceptibility to pyogenic bacterial infections, including invasive pneumococcal, invasive staphylococcal and pseudomonas disease. (Orphanet Rare Disease Ontology, Orphanet_183713))
C5 (Complement component 5 deficiency; OMIM mapping confirmed by DO. [SN]. (Human Disease Ontology, DOID_8158))
CHRNA1, CHRND, CHRNE (Myasthenic Syndrome, Congenital, Fast-Channel)
PDHX (Pyruvate Dehydrogenase E3-Binding Protein Deficiency; Pyruvate dehydrogenase E3-binding protein deficiency is a rare mild form of pyruvate dehydrogenase deficiency (PDHD, see this term) characterized by variable lactic acidosis and neurological dysfunction. (Orphanet Rare Disease Ontology, Orphanet_255182))
VSX2 (Microphthalmia, Isolated 2)
RPS10 (Diamond-Blackfan Anemia 9)
HDLCQ2 (HIGH DENSITY LIPOPROTEIN CHOLESTEROL LEVEL QUANTITATIVE TRAIT LOCUS 2)
IL10RB (Inflammatory Bowel Disease 25, Autosomal Recessive)
CTH (Gamma-cystathionase deficiency)
CRX (CONE-ROD DYSTROPHY 2)
GJA1 (Oculodentodigital Dysplasia; NT MGI. (Human Disease Ontology, DOID_0060291))
IKBKG (Atypical Mycobacteriosis, Familial, X-Linked 1)
COL4A3, MYH9 (Nephritis, Hereditary)
TYK2 (Tyrosine Kinase 2 Deficiency)
TNFSF11 (OSTEOPETROSIS, AUTOSOMAL RECESSIVE 2)
MUC1 (Medullary cystic kidney disease 1)
TSPAN7 (Mental Retardation, X-Linked 58)

Collection: CTD Gene-Disease Associations
